# normal cell wall polysaccharide composition during vegetative growth

Organism: Schizosaccharomyces pombe
Source: PomBase single-locus phenotype annotations

A physical cellular phenotype observed in the vegetative growth phase of the life cycle in which the levels and proportions of polysaccharides in the cell wall are normal (i.e. indistinguishable from wild type).

Genes whose perturbation gives this phenotype (2):
- gls1 (glucosidase I Gls1): gls1delta (deletion, Substance quantification) PMID:30389790
- rho1 (Rho family GTPase Rho1): rho1-V39T (amino_acid_mutation, Overexpression, Substance quantification) PMID:9372443

Identifier: FYPO:0006981
Parent terms: is a normal subcellular component during vegetative growth
